microRNA set: UGT8
Species: Homo sapiens
Database: miEAA, miRTarBase mature

microRNAs (35):
hsa-let-7b-5p, hsa-miR-1-3p, hsa-miR-1197, hsa-miR-1200, hsa-miR-1227-3p, hsa-miR-126-5p, hsa-miR-1260b, hsa-miR-148b-3p, hsa-miR-155-5p, hsa-miR-16-5p, hsa-miR-192-5p, hsa-miR-20a-3p, hsa-miR-215-5p, hsa-miR-3117-3p, hsa-miR-3151-3p, hsa-miR-324-5p, hsa-miR-329-3p, hsa-miR-362-3p, hsa-miR-3646, hsa-miR-3658, hsa-miR-3662, hsa-miR-378a-5p, hsa-miR-3941, hsa-miR-4454, hsa-miR-4477a,
hsa-miR-4497, hsa-miR-4659a-3p, hsa-miR-4659b-3p, hsa-miR-4789-3p, hsa-miR-603, hsa-miR-6780a-3p, hsa-miR-6875-3p, hsa-miR-6881-3p, hsa-miR-7111-3p, hsa-miR-8485
